piccolo histone acetyltransferase complex
Canis lupus familiaris, Gene Ontology annotations

A heterotrimeric H4/H2A histone acetyltransferase complex with a substrate preference of chromatin over free histones. It contains a subset of the proteins found in the larger NuA4 histone acetyltransferase complex; for example, the S. cerevisiae complex contains Esa1p, Yng2p, and Epl1p.

Identifier: GO:0032777
Parent terms: is a protein-containing complex
Aspect: cellular component
Evidence codes: IBA biological aspect of ancestor; IEA electronic annotation

Genes annotated directly (2):
- ING3 (inhibitor of growth family member 3): part of, IEA
- EPC2 (enhancer of polycomb homolog 2): part of, IBA
